TFDP1 (transcription factor Dp-1)
Homo sapiens, ChEA3 tissue library, breast

Content: genes co-expressed with the factor in samples of this tissue

Co-expressed genes (300):
TUBGCP3 IPO5 CHAMP1 CUL4A DTL ARHGAP11A BUB1B SACK1D TCP1 NDC1 FOXM1 CTPS1 NIPA2 BORA KIF20A TPX2 ABCE1 SSRP1 UCK2 UBQLN1 DLAT GART NCAPH EIF5A HASPIN
ANLN KIF23 KIF4A URB2 CEP55 SKA3 KNSTRN CDC25A YBX1 SMC2 FH COX10 NOLC1 MELK DESI2 NSUN2 DEPDC1 TTK CDC20 CDCA8 PCNA BUB1 PSME3 RAD54L VDAC2
AK2 DIAPH3 LDHB C1QBP TAF5L CCNA2 UTP4 RAD51AP1 WDCP TFB2M NCAPD3 MCMBP CKAP2 CCT6A PLK1 C4orf46 CKS1B NUP153 MTFR2 KPNA3 CYCS PCID2 TIMM23 TIMM17A DEPDC1B
CDK1 CCNB2 ANP32E YWHAQ STIL STRAP CENPA DONSON RRM2 METAP1 NCAPG NUSAP1 TEX30 CCT8 ICMT CDCA7 PLK4 KIF11 CDCA5 RRM1 LMNB2 KIF2C API5 MRPL37 ETF1
VDAC1 LBR DCUN1D5 INTS7 CSE1L PBK CDC123 HMMR TCF19 HSPD1 GGH KDM1A PDSS1 YWHAE TUBA1C CKAP5 MAD2L1 CCNB1 NUCLEOLIN ABCB10 CCT5 RACGAP1 PTTG1 PAICS TICRR
CIP2A CDC7 CDCA2 RFC4 LRRC42 TSLIG3A HEATR1 SLC35F2 NUP58 PRC1 GPR180 NUDT15 TOPBP1 MKI67 CCT3 EXO1 ZWINT RRAS2 IPO7 C5orf34 DDX21 TBCE AURKB RUMY2 PDCD5
MSH2 CHAC2 SLC71A2 SKP2 OBI1 SPAG5 MZT1 NPM1 NUF2 POGLUT2 MCM3 HDGF TIPRL PPP1CC SERBP1 GPSM2 MCM4 AGPAT5 SNX7 TRMT6 NCBP1 XRCC6 MRPL18 SLBP SRPK1
OIP5 NEIL3 ILF2 PSMD2 WDR77 SUCLA2 ATXN10 GMNN TUBA1B PARP1 UHRF1 CCT4 CENPO ZFP91 IARS2 LIN9 PITPNB DLGAP5 KIF14 CSNK2A1 SDHB UCHL5 GOT2 DUSP12 TEAD4
MAK16 DSCC1 LRRC40 MRPL39 TYMS ACTL6A PRMT3 CSTF3 RAN TOP2A TARDBP SMYD2 CACYBP CKAP2L AASDHPPT CKS2 CLINT1 IMMT NUP205 HNRNPR OLA1 SDHD CDC25C RAD18 TTC27
SNRNP40 E2F8 H2AZ2 CDCA3 RFC3 PPP4R1 LTV1 MRPL19 CHCHD4 TRMT11 CDC45 DNAJC11 ATP5F1B ABCF2 ATP5PB CBFB RPSA PRMT5 AVEN PPAT ASS1P12 EBNA1BP2 NEK2 FAM81A USB1
ZW10 SIGMAR1 MTRR SASS6 ERLIN1 PUDP POLR3B TFAM G3BP1 SINHCAF ERCC6L PAK1IP1 USP1 SPIN4 MRPL15 CHEK1 TMX2 KIFC1 EIF3I CDK2 RANBP1 CDC23 TFG AHCTF1 HCCS
TOMM20 FIGNL1 GLRX2 USP14 IPO9 SYNCRIP XPO4 MTHFD1L MRPS27 PPP1R8 NOP16 RRP1B MCTS2 DNAJC9 CIAPIN1 TTI1 POLD2 FEN1 CCDC51 MRPL13 CEP85 H2AZ1 SHCBP1 RWDD4 KCNQ5
